# auxotrophy (valine)

Organism: Saccharomyces cerevisiae S288C
Source: Saccharomyces Genome Database phenotype annotations

Genes whose perturbation gives this phenotype (1):
- ILV2 (acetolactate synthase catalytic subunit): reduction of function, classical genetics PMID:29127264

Parent terms: is a auxotrophy
